# PMID21493067C1d

Organism: Homo sapiens
Source: Probes & Drugs

Targets (11):
- CCNE1 (cyclin E1): biochemical pActivity 6.76
- CDK2 (cyclin dependent kinase 2): biochemical pActivity 6.76
- FGFR3 (fibroblast growth factor receptor 3): inhibitor; biochemical pActivity 6.94
- FLT3 (fms related receptor tyrosine kinase 3): biochemical pActivity 7.09
- JAK2 (Janus kinase 2): inhibitor; biochemical pActivity 9.0; cellular pActivity 7.44
- JAK3 (Janus kinase 3): inhibitor; biochemical pActivity 7.82; cellular pActivity 5.89
- LCK (LCK proto-oncogene, Src family tyrosine kinase): biochemical pActivity 6.67
- MUSK (muscle associated receptor tyrosine kinase): inhibitor; biochemical pActivity 6.65
- NTRK1 (neurotrophic receptor tyrosine kinase 1): inhibitor; biochemical pActivity 8.52
- PTK2B (protein tyrosine kinase 2 beta): biochemical pActivity 6.89
- RET (ret proto-oncogene): inhibitor; biochemical pActivity 7.72
